Neural cells, Cortices
Mus musculus, singleCellBase

Subtypes: Excitatory neurons; Inhibitory neurons
Papers: Dissecting Cell-Type Composition and Activity-Dependent Transcriptional State in Mammalian Brains by Massively Parallel Single-Nucleus RNA-Seq
Tissue: Cortices

Markers, PMID 29220646 (1):
- Slc17a7 (solute carrier family 17 (sodium-dependent inorganic phosphate cotransporter), member 7)

Markers, PMID 29220646 (1):
- Gad2 (glutamic acid decarboxylase 2)
